Relations of Homo sapiens RCVRN in curated interaction databases, through Pathway Commons

RCVRN interacts with ARL4D (BioGRID) [PMID 33961781]; ASF1B (IntAct/BioGRID) [PMID 28514442, 33961781]; CAV1 (BioGRID/HPRD) [PMID 12507501]; COMMD10 (BioGRID) [PMID 33961781]; CXXC4 (BioGRID) [PMID 33961781]; GIT2 (IntAct/BioGRID) [PMID 21988832]; GRK1 (BioGRID/HPRD) [PMID 9753452]; GRK2 (HPRD) [PMID 12507501]; GRK5 (BioGRID/HPRD) [PMID 12507501]; GRK6 (BioGRID/HPRD) [PMID 12507501]; HIKESHI (IntAct/BioGRID) [PMID 28514442, 33961781]; IL15RA (IntAct/BioGRID) [PMID 21988832]; KIF14 (BioGRID) [PMID 31586073]; PQBP1 (IntAct/BioGRID/HPRD) [PMID 16713569]; RAB9A (IntAct/BioGRID) [PMID 28514442, 33961781]; SCRN3 (IntAct/BioGRID) [PMID 28514442, 33961781]; SMAD3 (IntAct/BioGRID) [PMID 21988832]; TGFBR2 (IntAct/BioGRID) [PMID 21988832]; TOP1 (BioGRID) [PMID 12549820].